# Golgi calcium ion homeostasis

Organism: Macaca mulatta
Source: Gene Ontology annotations
Aspect: biological process
Evidence codes: IBA biological aspect of ancestor; IEA electronic annotation

Any process involved in the maintenance of an internal steady state of calcium ions within the Golgi apparatus of a cell or between the Golgi and its surroundings.

Genes annotated directly (2):
- ATP2C1 (ATPase secretory pathway Ca2+ transporting 1): involved in, IEA
- TMEM165 (transmembrane protein 165): involved in, IBA

Identifier: GO:0032468
Synonyms: calcium ion homeostasis in Golgi; Golgi calcium ion concentration regulation; regulation of calcium ion concentration in Golgi; regulation of Golgi calcium ion concentration
Parent terms: is a intracellular calcium ion homeostasis
